Organism: Mus musculus (genes given as human orthologs)
Source: Harmonizome dataset Allen Brain Atlas Adult Mouse Brain Tissue Gene Expression Profiles
Set type: tissue
Association: gene-tissue associations by differential expression of gene across tissues
Measurement: gene expression by in situ hybridization

High expression (1585):
KRT76, OR1L8, KCNN3, GPR37L1, OR4K1, TPP2, EN2, TUBGCP4, DAP, GJB4, DUSP10, PIGG, KMT2A, FOXP4, PKD2L2, OR1S1, SLC35C1, KATNB1, TSPAN11, TM7SF3, ZIK1, FNIP2, B3GNT5, RDH11, ZNF445,
C20orf141, C7, DIPK1C, SPSB1, PRSS57, RMDN3, DRG2, TOB2, SLC67A2, FAAP100, HSD11B1, SPESP1, ZNF142, JUP, GBP2, RAB3D, CDK1, SNAPC3, TFCP2L1, FAM107B, TMEM89, GABRR2, STRN3, PIGS, LIPN,
PSMB2, HBEGF, INTU, MED1, RADIL, TRMT13, MYBPC1, NTM, INCENP, DCK, ZNF780B, PAQR6, SLC22A4, MIA3, LRRFIP1, PIGK, SLC41A3, DAO, PHC2, PRPF38B, ZNF865, CCDC134, SELENON, ZNF799, UAP1L1,
LHX1, TBX3, AFF1, ITGB1BP1, SMC3, SLC25A40, PHF7, PCDHGA1, B3GALNT2, ATAD5, CLTRN, PCSK6, MRTFB, SAT1, TMEM225, MRPS25, PTCHD4, ARHGEF37, GSKIP, TM2D2, CHERP, GRM4, GKN2, SMARCC2, TMEM243,
INTS11, THAP12, KRT27, CXCL14, AWAT1, FAM117A, CEP76, WDR17, SEMA4C, SLC6A1, AIFM3, PDE9A, HCN4, SFXN5, P2RX4, DIPK1B, PDHX, MKRN3, PPFIA1, CXCR1, RGS8, HES3, RNF19B, HYLS1, RLIG1,
IFNK, PDCL, APH1B, CALHM2, TRPC3, CCNK, CLEC14A, PLEKHO1, STK36, ERRFI1, JRKL, DIPK2A, PDE5A, TMEM109, MPEG1, SESTD1, LOC100506944, DCUN1D5, CLCA4, SLC1A6, SPNS3, DGKZ, LRIG1, TBC1D4, BCAR1,
ARHGAP20, SPRY4, WFDC5, GDF10, TMEM61, ARHGAP26, SVIL, ERBIN, RNF112, TCHHL1, ABCG1, PFAS, POLR3K, PCP2, CASQ2, ARHGAP5, SYTL3, ZNF579, CACTIN, PREX2, CERK, GRID2, MTCL1, FAM78B, ZBTB25,
TIMP4, POGK, ST8SIA5, SERPINA5, MRPL9, CDH18, HIF3A, PKP3, GLDC, DLL4, AP1AR, FRMPD4, NR2C2AP, EQTN, SLC20A2, CEP120, FSHR, KIT, SERINC2, PTPRZ1, KRT84, TMEM80, ACSBG1, MFSD11, PTPN13,
GRIK2, CEP126, HOXC9, PPP1R17, WFIKKN1, ZNF567, TRIM10, HSPA14, IKZF2, FGD3, SMAD1, ETFA, H4C16, DFFB, TM6SF1, ARHGAP31, THSD7A, KHSRP, COX17, SERPINB7, CORO2B, RBL2, IDE, ATP13A3, PUM2,
CYTH3, IER3, EBF1, C9orf85, SYNDIG1, RNH1, ZBTB42, ATP2A3, HIBCH, TBC1D25, YIF1B, HUNK, PAXBP1, COL18A1, LUZP2, CCL25, CCDC38, SPECC1, EGFL8, CRHR1, B3GAT3, PTPN9, GRIA4, CATSPER1, SLC35D1,
LCAT, COMMD2, PTPRR, LMX1A, BCLAF3, GPR180, NREP, CAPN15, PAX2, HIPK2, STK17B, PCDHGA3, DACT1, UBE2L3, UNC5C, TBPL2, GNG13, ITGA3, MTSS1, PRKG1, CCDC120, SLC4A4, PCDHGA6, TEX261, PPT2,
ABCA12, CFL1, TMEM201, PCDHGC3, LOC100507656, ZNRF4, WIZ, COG6, RELN, CCL3L3, EEF1AKMT1, GNAO1, KCNA6, EXOC6B, TDRD6, PORCN, WDR20, SEC61A1, THEMIS, INPP4A, PCSK4, CCDC28B, AMPD1, RIMS1, PSD2,
ZNF775, GOLIM4, KNDC1, THRAP3, PEX13, SPAG5, SRI, TMEM44, WHRN, SCFD1, IPO5, PLXDC1, C12orf56, C16orf95, BLOC1S5, PTAR1, RNFT1, RAD51C, MRGPRG, ADAMTS13, CHEK2, NTN3, LATS2, GPR63, FAM107A,
RASA4, ELF3, DGKE, PCDHGA4, DUS3L, MRPL49, LCORL, ECM2, ZDHHC14, EMC7, VPS26B, GRIN1, CBLL1, CDH1, ARL6IP6, DCDC1, MGAT4B, KCNK13, POM121L2, FGF7, TMPRSS15, SDR42E1, BPIFC, SEL1L, EFHB,
DIRAS2, FBXL3, CLCN7, LGI4, ASPH, DDIT3, POLR1B, LINGO3, FOXK2, NIBAN1, LRRC20, CNR1, RUSF1, INTS6, ORAI3, SELENOS, CDH22, CADM3, OIT3, C1orf198, FSAF1, USP28, SLC1A3, BTG1, KCTD2,
HTR5A, ARAP1, HTR1B, WNT3, PLEKHD1, RFX4, CHFR, CARD6, SRL, DCAF6, FAAP20, PLA2G7, PAPPA2, ZIC5, CKAP4, ADAD2, LFNG, HPCAL1, CTBP2, DEGS1, CIB3, ZEB1, AQP4, SLC9A3, RELA,
PLCB3, LOC100505767, HERC3, PEPD, SLC24A4, TOB1, SUN1, CREB3L2, PLEKHG2, NYAP2, PRADC1, PITPNM1, RAF1, SGMS1, PDP2, DTYMK, TSSK1B, PLPP6, OPA3, OGG1, PIGT, SEPTIN1, HOMER3, SOCS3, TMEM47,
XPO5, WDR38, ITPRIPL2, ZNF346, SLC9B1, TAOK2, EDNRB, CKAP2L, KCTD18, CBLN1, TRIM50, METRN, PRSS22, MRGPRX4, CNPPD1, PAX6, CDC42EP4, ELL2, SNRNP200, DNASE1, TMEM39A, SLC25A18, NT5C1A, THOC2, RASEF,
LMNB2, MYO10, KCNIP1, BOC, AUTS2, ARRB1, VIM, PXK, RNASE11, TTLL5, G6PD, TOLLIP, IL40, OTC, FBXO33, RUSC1, OPRD1, HOPX, MIDN, ANO6, KCNT1, HDAC10, TINF2, KITLG, ARAP2,
HCN1, C1orf210, STAC, ABLIM1, NAT8B, RXYLT1, TRIM29, NT5M, TMEM204, INPP5E, TSPAN9, ETV1, REG3G, PPTC7, ZNF12, ALPK2, VAMP3, LRRC59, TSPAN2, GFRAL, CABP4, STRIP2, TMEM94, RPRD1B, GSPT1,
MTCH2, PIWIL4, CREG1, DACH1, LRP8, EXTL2, DGKD, PSPN, A2M, CCDC116, C9orf50, VPS36, AATF, ZBTB7B, PCGF2, CRY1, CACFD1, CALU, GNA13, MAPKAPK2, PLP2, SHISA6, MIF4GD, THEM4, KRT75,
CASR, SMG1, ZIC4, TMC1, TFAP2B, OXTR, ETNPPL, IGHMBP2, CNDP2, NFYA, TNFSF18, OR10C1, SPRY3, WWTR1, SMOX, CLEC16A, SLC71A1, PHF2, TMEM69, CCDC90B, C19orf18, OAS3, LHPP, RSPO1, SETDB2,
PCDHAC2, TSGA13, NLRP2, ACER1, TRMT9B, GID4, PCDHGA10, CEP72, INPP5A, FRRS1L, EIF2AK2, MAVS, TFF1, SPATA31G1, DNER, DNAJC5B, NRG2, CHML, DOCK9, LAPTM4B, BMS1, KRT6B, PHGDH, TMX3, SRD5A3,
CDH15, PHACTR2, SFXN4, SEPTIN2, CLDND1, LHX5, PTPRM, MYORG, ZCCHC24, BRF1, EML5, MEGF9, GPR142, MSH5, CELF4, SYNE1, CPEB1, CLCN1, PDE1C, TTLL4, ASTN2, ODF2, BRD10, CHN2, XK,
RABEP1, HDAC8, CAD, PLPBP, MAPKAPK3, NEUROD1, GAL3ST3, RAB43, CHM, PSEN2, RICTOR, HTRA1, C18orf32, PCBP4, NR1I2, ERI2, MGAT5, HDDC3, SLC7A8, ACOT2, HCN3, ALS2, ZBTB46, TRAPPC11, XRCC1,
KCNIP4, GATA4, IL16, FGFR4, GALNT13, TMT1A, FREM1, TXLNG, TST, ANKDD1B, EXOSC1, FBXL19, RIMS2, MESP2, SELENOI, ARK2N, HK2, FOSL1, NKAIN4, TESPA1, ZFAND5, FNBP1, ZIC1, PHF3, ADPRHL1,
PPP1R16B, GORASP2, AKT2, CDK16, MLLT6, CNTN6, NUP210L, ADAMTSL1, SFR1, PITPNM3, NAV2, SPIRE1, UBE2G1, PCDHGA5, ANKK1, DMXL1, FOXO4, MIEF1, GNAQ, PPARD, DKK4, FASTKD3, BARX2, SRRM4, OFD1,
MTUS1, RO60, ZBTB44, UBA7, ZRANB1, NUP153, KRT71, CD300LG, VSX2, TSPAN15, TJP2, FURIN, OR5I1, EPS8L3, CSDC2, TCF19, ULK1, DPP10, SLC7A7, TSPAN14, CBLN3, LY6G5B, C2orf81, TPRKB, TBC1D8B,
HEPACAM, IZUMO1R, STEAP2, COL5A3, SEMA3A, PPP4R4, IBSP, MCC, VLDLR, MYPOP, BAG4, UBASH3B, IRAG2, OR8I2, GIT2, TXNDC15, BTBD1, RBM39, ERG, DUSP5, MPZL1, EHD2, DNM3, SH2D7, FAM228B,
MFSD12, ALDOC, IMPDH1, CYP26B1, CEP295NL, TVP23A, SIX2, TCF20, SYNE2, GRB7, SH2D4B, CDKN1A, SEL1L3, ME1, BZW2, TTC38, UXT, JAM2, EXPH5, OR4D5, MPP3, ZNF3, CYP27A1, SNX19, TREM1,
GLI1, NFE2L3, VASN, ST3GAL2, SON, H1-0, HERPUD2, AGFG2, LRRC63, DDX11, ABCD3, DNMT3L, ATG3, TNIP3, CKMT2, NCAPD3, GRM1, DBNDD2, SLC22A25, LAMTOR3, PPM1B, LGR4, BIRC2, GSAP, ORAI2,
MMP28, HHEX, DTX1, NPB, RPGR, YTHDC2, RORA, CLDN4, SOX15, KLHL9, NECTIN1, MMP25, LYPD5, SLC12A6, PMEPA1, TPST2, ANGPTL4, SETD7, TSPAN31, FAM167A, CCDC137, CFD, QRICH1, PIK3R6, MMP24,
CCL13, ARHGEF26, PPDPF, OR3A3, H2AC15, RYR1, PROM1, CLDN12, ARHGAP23, CHRDL1, GPRC6A, LXN, LRCH1, RPS6KB2, GOPC, RNF41, IFT81, PCDHGA8, PRR9, WSCD2, PUS7, STRA13, GATA2, NEU4, SNRK,
IK, HYAL2, PVALB, PLXDC2, APPL2, KDM6A, ZC2HC1A, TLNRD1, HELT, CEP85, PAN2, CNPY1, MGAT2, CYTIP, POU2F1, OPN3, MOB4, BCAR3, BTBD3, KDM2A, FAM169A, UQCR10, ID2, PPP6R2, SMIM23,
SEMA6C, SCYL2, CA7, HNRNPLL, SPAG7, PARP4, ZNF385B, ELOVL7, KICS2, RHOD, ODR4, PHACTR4, LLGL1, SURF4, UBALD1, MS4A1, CBY2, RGS5, CNKSR3, B3GNT2, COXFA4L2, EIF5, CHD7, KCND3, DGUOK,
UGGT1, YRDC, PATL1, FAM181B, RPS6KA1, MEPE, NINJ2, NWD2, GPRC5C, KHNYN, IMPA1, PBX1, CACNA1G, LAMA1, FOXF2, PTPRB, OR7C2, INSYN1, NODAL, CALB2, HHATL, SLC66A2, CLMN, KLF2, CCL11,
MOB3A, PPM1D, ZKSCAN1, RHOT1, PDE6H, ZNF846, ATXN7L1, AKR1B1, GPBAR1, ZNF687, FADS6, SOX9, MTSS2, CERCAM, ADAM11, BUD13, BMAL1, DNHD1, GTF2H2, PCDHB1, ZNF385A, RHOBTB3, PLXNB2, IL4R, TCFL5,
NWD1, MBD4, UBN2, PRDM16, TCP11X2, VAPA, FNDC5, ALDH1L1, GGCX, RNF135, VPS13C, GPD1, IER3IP1, CRBN, KRT81, CAMKK2, DPF3, SLC25A29, MPV17L2, CA5A, CCT8L2, KIF15, NPAS3, MIER1, MEGF10,
BCL6, PTCHD1, TOMM40L, ZMAT3, ZIC2, ZNF235, EPAS1, ATF5, GM2A, DARS1, CCDC88A, SPTB, GRIN2C, ZBTB24, SDHD, DVL3, DLC1, MAX, SEPTIN7, TMTC2, SPHKAP, FAR2, MICOS10, RPTOR, IFNGR2,
LRCOL1, MAB21L4, LY86, TMEM185A, CNIH2, PSPC1, ANKRD60, KCNC1, WNT7A, MLPH, MYCT1, TNFSF14, RCOR2, AASS, FBXL9P, TMEM41A, AVPR1A, SNAPC4, DIDO1, ZNF583, TULP3, THAP2, PARP6, ABHD3, LIN28A,
AMER3, RBAK, SLC12A3, RAG2, C1orf21, ZFP36L1, TLX3, ERC1, VRTN, ZCWPW1, SLC32A1, CRKL, ENGASE, MICB, PATJ, MTPAP, NPR1, FRY, PMM2, TMEM64, PC, PLEKHM3, GJA1, WASF3, METTL3,
RNFT2, LGALS9B, CLDN5, MITF, QRSL1, PGAP3, VPS13B, PASK, KNL1, CCDC14, CDC42BPA, GABPB2, RGMA, CRAMP1, TMEM169, CDK5RAP2, SMARCD2, TMEM139, SYNGR4, ZDHHC18, TICAM1, ZW10, MID1, BHMT2, CBFA2T3,
PCDHGA7, C16orf90, NHSL1, ERICH1, MED18, UBXN7, GAREM2, HEY2, STAP2, PWWP2A, RAPGEFL1, TNFSF8, SCNN1B, PARP1, LIG3, ZNF32, TANGO6, ACBD4, TMEM171, KCTD12, BRPF1, TESK1, KCTD5, ATF7IP, C2orf68,
ZNF267, RGL3, COL4A5, MEGF11, DAGLA, APOL6, POLE4, NLRP10, CACNG2, PCDHGB1, UGCG, ZBTB12, IGLON5, ZNF219, COL27A1, SRSF2, STK10, KIRREL2, ANKS6, ZFC3H1, MYOD1, SEC16A, OGFRL1, ERN1, MAPK14,
SLCO6A1, TM9SF4, ECE1, HIPK3, USP18, LPP, B4GALT5, ZNF641, COL5A1, ADCY1, EGLN3, CCDC169-SOHLH2, TRIL, NTN1, SLC44A5, INPP5J, OTOG, ADAMTS16, FLT3, UPF1, LURAP1, RBMS1, SRP68, CD109, CKM,
VSIG1, PCDHB8, ZNF394, MYRFL, SEC31B, CHGB, ALKBH4, VGLL2, POU2F3, RTP2, WNT4, FZD1, ITCH, PDILT, FMO4, GRB2, MTMR4, LDAH, SEPTIN4, PAK2, SPARC, PI16, TRAPPC8, STAG1, SLC49A4,
SYBU, PCDHA2, MSI1, HECTD4, POFUT2, RPH3A, ZNF521, USP6NL, DPY19L3, PTPN2, DMRTC2, PHF5A, GCM2, BTD, TNC, FBXL5, IFT57, FAM91A1, LIMS2, MND1, PGC, TMEM74, PTPN4, MSL2, KRT32,
UPK2, PPARGC1B, MMP10, ACBD5, CRMP1, GRAMD2B, GDPD1, LRRC32, GREM1, PIEZO1, TMF1, SHMT2, PPP1R18, SLC9A5, GPR119, GFOD1, GRID2IP, GLCE, TIGD5, NGRN, TREH, PLA2G2F, DPP6, ARFGAP1, RUNX1T1,
NTN4, MRPL11, KCNG4, TYW1, NOBOX, RAB34, SLC23A3, KCNJ8, TCF12, CDS1, NIT1, GFER, UBE2G2, TMEM145, MDK, AOC3, DNAH6, AARD, KRT16, TAB3, ATP1B2, FMOD, PNRC1, VPS37D, PRPF4,
LRRC73, AGTRAP, MED8, ATP1A4, NCBP3, OXGR1, CACNA2D2, CDKN1B, FCGBP, TMA7, NCOR1, MYBPC3, PIM1, SKI, ANKRD1, ZNF266, ISCA2, PAGR1, PLTP, MAN2A2, SDF2L1, SAYSD1, PKD1L2, CEP192, ATP1A2,
TATDN3, SOS2, ERVFRD-1, ACAD11, RPRD2, SLC2A9, CSTB, TTC34, JMJD1C, GABRA6, EML1, WNT6, CAPN13, H2AZ2, IGFBP5, RIMS3, PKP4, ACYP1, USP53, OR4B1, PIGC, TYMP, RAB5C, SNX13, NFIC,
ICMT, HIGD1A, GGACT, MINDY1, KAT8, SOX6, GPR15, ARHGAP12, RALGPS1, LIPM, STK38L, PROK2, TRIP6, PRSS38, HOXC5, DNALI1, GMNC, VSIG10, FABP12, ZNF516, CYP20A1, ITGA6, ACKR1, MARCHF4, PLK5,
CA8, KRT82, LOC730159, FOXO3, GPC6, MAP3K14, JARID2, NXT2, CDCP1, LIN7A, MFAP3L, MARCHF10, SYT1, PRKCD, ALKBH5, TBX4, GRPEL2, VPS9D1, MXD3, PCDHGB2, NEUROD2, HYKK, PALS2, KRT31, SRPRB,
BOLA1, RRP15, PTGER1, CORIN, SLC22A15, GJD4, FJX1, ZNF608, MYEF2, NCOA1, TMEM106B, AMELY, MICAL3, FGFR2, MAP4K1, OARD1, SLC12A8, ZHX3, DCAF4, PON3, ZFP91, LRRC14B, PHKG1, SLC20A1, POLRMT,
EOMES, SLC6A6, SYT14, BNIP5, CDC42EP1, SNX17, ID4, ZNF296, PYCR1, ATP7A, ANAPC13, NUP188, WNT7B, PCDHB15, LALBA, ZNF717, CELSR1, ATN1, GJC3, SCN7A, SLC2A1, PLAG1, RIIAD1, RHOU, SNX22,
CNOT9, CRTAM, SLC5A1, PRAG1, UCN, CIB1, FRMD4A, TRIM16, ARL9, BARX1, TMPRSS11A, MISO1, DBI, C20orf173, POLR2A, SUFU, KYAT1, LPO, KCNJ9, KLHL40, CD46, FAM124B, GAB1, TLE3, ZMIZ1,
RAB5B, ADAMTS6, SNED1, UFM1, SCN2B, MAZ, CAPN10, ZNF560, BCOR, CACNG5, OLIG3, LRCH2, PADI2, MAST1, PTPN18, IL18RAP, ZNF526, ASB2, CD79A, RBFOX2, PNMA3, MED12, PRR23A, C5AR2, CABLES1,
C4orf17, OTOF, TMC2, PHACTR3, SLC35E1, TREML1, KCTD21, HDHD3, RBFA, KLF1, DEF8, C1orf146, MYO1F, PALLD, RP1, PCDHGA9, PGBD5, ZMYM4, LHFPL3, RNF115, RPS6KA5, ADTRP, FOXI2, MEX3C, PPP1R14B,
TBX10, GMPS, SIAH1, ST8SIA2, USP7, BCAN, NUP107, MREG, PAK4, NFE2, TRIM6, ZNF664, HNRNPM, MGA, CCDC89, SHANK3, SERTAD2, RAD17, PRKX, ZNF251, AP2A1, TAF6, THADA, MYF5, LRRC8C,
LRRC34, LY6G6C, CFLAR, SMPDL3A, DLX4, VGLL3, IGSF23, GOLGA5, ELMO1, MICALL1, CXorf66, CHMP2B, SSNA1, PIK3R3, UBTF, HEBP2, YES1, SUN3, KANK2, TEX38, DNAJC3, RNF8, C5orf15, ATP13A4, FSIP1,
ZNF628, PPP1R10, C4orf51, TCEA3, COL8A2, CALHM6, ATXN7, SLC17A4, RTEL1, SLC71A2, ACAT1, PCDH9, CLN8, KLF8, ARL4C, COL2A1, OAT, SYVN1, MAPK13, ARMH4, NEK1, PTPRA, MLEC, SEMA6D, KLHL25,
KIAA0232, CACNG7, CENPO, GEMIN7, RNF182, GMPPA, SRGAP1, IFIT2, SLC34A1, NSUN6, SPRR3, RASL11B, SWSAP1, IPO13, SLC8B1, ELMOD3, MROH6, TMEM177, OSTM1, NAAA, MAST4, TRAT1, KCNE3, RNF43, ZC3H7B,
PLEKHO2, PXN, PCDHGA2, CD248, ZNF787, IMPG2, PPP2R2B, GTPBP10, AIG1, RASSF6, YBX2, CACNB4, PIP5K1B, ITGA1, CHST14, OSGIN2, USP50, OR2V2, WNK2, POLDIP2, BATF2, PCCB, DNAJB14, PES1, TRIB1,
FERMT3, MEIS3, GIPC2, SEBOX, TMEM230, TYSND1, P3H1, IL13RA2, PLCB4, ZFYVE26

Low expression (52):
EIF3B STK32C PHF23 VILL PAK3 TMBIM6 XXYLT1 RPL35A ENAH NAB1 AGBL4 PLA2G15 CCDC77 TRPC6 RPS15 NUCB2 KIAA1191 TAGAP DDI2 PUS10 AFG1L NLRX1 BROX CAV3 ACP2
COG2 NCKAP1L NLE1 SHTN1 NUDC RIOK2 HTR3B GLP2R CAAP1 SPACA4 DYNC1LI1 LAMP5 TUBA1B FAM241B GABRA3 KCNIP2 CYRIB ACTL6B ASCC2 TERF1 FBXO45 SLC37A1 TSSK3 RGS17 ERBB4
REXO2 CRTAC1

Gene set: Pyramus (VIII), molecular layer
